Organism: Homo sapiens
Source: Enrichr library Enrichr Users Contributed Lists 2020
Set type: gene lists contributed by users
Resource: https://maayanlab.cloud/Enrichr

Genes (60):
ADRA2B AHRR ASTL ATRAID BHLHE22 CDC42EP1 CDX1 COLEC12 CROCC CTU1 CYP4F3 DDX11 DDX11L8 DDX12P EHBP1L1 GLIS3 GPRIN1 HLA-DRB1 HLA-DRB3 HLA-DRB4 HLA-DRB5 KCNJ12 KCNJ18 LDHB LRCH2
LRIG1 LRRC26 LRRC4B MAFA MED12 MTG2 MUC3A MUC3B MUC4 NOP58 OR2T2 OR2T35 PCNT PPM1E RGS7BP SELPLG SHISA3 SIRPA SLC39A4 SOBP SYCP1 TAS2R19 TAS2R20 TAS2R30 TAS2R31
TAS2R33 TAS2R36 TAS2R43 TAS2R45 TAS2R46 TAS2R50 TNFRSF14 TUSC1 VWA5B2 ZNF469

Gene list: gene from lung cancer
